# FOXK2 (forkhead box K2)

Organism: Homo sapiens
Source: ChEA3, ReMap ChIP-seq library
Content: genes near the strongest ChIP-seq peaks of the factor, merged over experiments

Putative targets (1454):
MIR5188, UBC, RNU6-927P, IGHV1OR21-1, MALAT1, AGPAT1, RNF5, MIR6833, MIR6721, H3C4, H2AC7, H2BC7, AGER, H4C4, TRIM41, MIR4638, CKS1B, SHC1, MIR4258, TRIM7, BBC3, H4C5, NR1D1, EGFL8, PBX2,
LINC01962, KLF16, FLAD1, CCDC9, H2AC14, H2BC14, THUMPD3-AS1, H4C11, SETD5, JUNB, H3C10, PYGO2, LINC01556, KCNN4, H2BC6, H2AC13, DDAH2, H2BC13, CLIC1, MSH5, MSH5-SAPCD1, MIR5684, DLGAP1-AS2, H4C12, ZMYND8,
GPSM3, MIR3190, PRDX2, SCARB1, DLGAP1-AS1, DBP, KDM6B, H2BC5, PPT2-EGFL8, LENEP, LY6G6C, KLF6, PPT2, HSPA1B, HNRNPF, PRRT1, REXO1, H1-4, H2BC8, PBXIP1, PCBP1-AS1, H2AC8, IRF2BP2, H2BC15, MPIG6B,
SPMIP3, SNHG32, RNASEH2A, SNORD3J, H2AC15, SNORD48, TAF6, ESYT1, CNPY4, ZC3H10, MBLAC1, WDR81, C2CD2L, MIR22HG, BHLHE40-AS1, RN7SL471P, H2AX, RPL41, H2BC12, CA11, CSNK2B, RPL18, H2AC12, ABHD17A, MIR3143,
MSL1, SPHK2, H4C9, TMEM88, LY6G6D, GPANK1, MIR22, BHLHE40, SNORD52, SMG9, C6orf47, LY6G6E, RNU7-107P, PIM1, C6orf47-AS1, BORCS6, HSPA1A, HSPA1L, H2AC11, CYB5D1, LINC01816, H2BC11, LY6G6F, ABHD16A, SNORD96A,
TLCD2, NFE2, COPZ1, LY6G5B, DPAGT1, MIR4646, NEAT1, RGL2, SNORD95, BAG6, PCBP1, APOM, TMEM107, HMBS, MCM7, AP4M1, LINC01977, SNORD118, TAPBP, CPED1, ZNF217, SACK1E, HEXIM1, PER1, SNORD22,
SNORD30, SNORD28, H2AC6, PPP1R15A, SNORD27, HNRNPA1, SNORD26, CBX5, SNORD25, SNHG1, H2BC4, TRIM27, VAMP2, SLC3A2, AURKB, PIM2, HCG15, MIR4692, ZBTB22, VKORC1, LINC01970, SLC16A5, WDR74, RNU2-2, GIPR,
ETFB, RNU6-471P, ZBTB7B, ARAP1, SCYL1, CFLAR, BCKDK, ARID1A, STARD10, PLEKHA4, LY6G5C, MIR6834, H3C6, LAMTOR4, WDR46, TXNIP, LINC02543, MIR4530, PFDN6, PLEKHG2, MIR106B, LSM2, RACK1, CMBL, MIR93,
MIR642A, RNF187, MIR25, PTP4A2, TMEM167B, SPEN, RNU6-950P, NQO2, LINC01011, ZFP36, DDA1, CLDND2, CUTA, HMGN4, ABHD8, SYNGAP1, MIR4658, MIR6791, GPR108, HEXIM2, TRIP10, MIR612, MIR6873, RNA5SP240, PA2G4,
SUPT4H1, BGLT3, TRAPPC14, FOS, DAXX, C3, INAFM1, HBG1, GALNT5, SLC35A2, PRSS53, NAPSA, GPR84, MYL6B, FAM174B, SNHG16, LINC01485, SCARNA2, SNORD1C, FOSB, COPS6, MIR4666A, IRF2BP1, GATA1, RN7SL836P,
RNU6-850P, ZC3HAV1, CYGB, RN7SL744P, ERCC1, SNORD1B, RNU6-930P, H4C8, KAT8, SNORD1A, CIC, MIR148B, CBX8, MIR6883, PPM1N, NKG7, GCDH, TTC31, CCDC142, RTN2, KLF1, MAD2L1BP, MRPL53, RNU6-560P, GTPBP2,
EML2, ANO8, GTPBP3, IGKV2D-40, ABT1, H2BC26, PHF1, TMEM273, CITED4, UBALD2, LINC00324, H2AC25, ID1, GABARAP, ERF, EEF1G, ZSCAN31, HNRNPL, NAB2, EHD1, LINC01220, CLIC4, DDR1-DT, DDR1, MIR3193,
LINC01344, VAMP5, GSK3A, ZKSCAN3, FTL, NEMP1, CREB3L4, SLC39A1, ELP5, MYL6, RPS19BP1, SPACA4, STX5, ZNF3, CTDNEP1, HDGF, MAZ, MIR3189, TNFSF9, PRCC, MOGS, DNASE2, EML2-AS1, HBD, MIR192,
MIR6737, PHF23, SPI1, MIR194-2, RN7SL126P, HRC, CSNK1D, S100P, VASP, MIR6832, VSIG10L, GADD45A, MCRIP1, PIGV, MIR6747, WBP2, CREB3, CRTC2, TLN1, RNF139-DT, RNF139, RPS9, GABARAPL2, USP21, MLXIP,
LINC02481, RINL, DUSP1, MIR6853, ZNF692, LBX2-AS1, PRRT2, SPG7, CBX4, LBX2, MIR190B, ANKRD11, HTRA2, MRPL35, AUP1, HDAC6, UFC1, GDF15, CD7, ACP5, TPM3, MIR194-2HG, NBAS, RHOF, OTUD5,
DIAPH1, ELF2, BTN3A2, F11R, CCDC187, JTB, LINC01089, RNU6-450P, ATP5PD, MIR21, SPAG9, RNU6-194P, SETD1B, TUT1, SAPCD1, PCGF1, HINFP, CHD2, DQX1, TMEM231, HIVEP1, WNK4, ATF4, MRPL24, PRR19,
ZNF771, HJV, MRFAP1L1, PPP1R27, VPS25, MIR330, VAMP8, GGCX, ZNF646, RNU6-722P, ZNF668, RN7SL470P, LRRC25, MADD, CLN8, DDIT4, ZNF487, SERTAD3, CLDN7, TSEN34, DDIT4-AS1, MBOAT7, PLCD3, MRPL34, TAF13,
TLX2, RNU6-29P, RNU6-1088P, DENND4A, PPOX, ZNF688, ANGPTL4, TRPM4, PPP1R18, SLC6A19, ZBTB38, PAGR1, FOXO3, IMMT, MIR3128, LINC02901, MIR6750, RN7SKP249, RN7SL391P, MIR4736, CHASERR, PAFAH1B3, ZNF627, RSPH9, DMPK,
MIR3175, PPP1R3E, ELOF1, SERTAD1, GLRX2, RNF181, RN7SL573P, NEDD4L, CDC73, ESYT2, RPL23, AMDHD2, ATP6V0C, BCL2L2-PABPN1, ARL15, ACBD4, BAX, CASS4, PRKAR2B, RNF157, ZNF512B, SNORA21, DCTN2, SIRT4, CDC42,
HOMEZ, PAICS, SYCE2, ZNF579, QPCTL, PPAT, NRSN2-AS1, GALT, CCND3, TNFRSF1A, SNRPD2, WBP1, GAL3ST4, SIGMAR1, NRM, TAF8, MIR3188, DVL2, GYPC, NRSN2, CSKMT, DEDD, PLD1, C11orf98, SNORA57,
DAND5, MIR6749, SDF2L1, DYNC2I1, ZNHIT2, RNA5SP44, RNPEPL1, BCL2L2, JUND, BCAT1, RNU6-152P, LINC00184, MRPL49, RN7SL311P, SNORA21B, BLOC1S4, PIEZO1, SYT5, FAU, B3GALT4, MIR5695, UQCC3, SMARCC2, LINC02482, MIR4999,
SIX5, KIF22, MINDY1, PRUNE1, EEF2K, MIR4687, SEPTIN1, KIF5A, SAPCD1-AS1, SPINT2, RAB11B, LINC01132, PTOV1, INTS5, PTOV1-AS1, ANKMY1, STIM1, DCTPP1, GCGR, CEP95, VARS1, TYW2, LBHD1, SNORA80C, C12orf76,
HLA-DMA, RHAG, PPIL1, STOML2, KCTD2, RAB11B-AS1, MIR301B, BRD2, H1-3, NR2F6, SMCO1, MIR4749, C6orf89, PLPPR2, GMPR, ZNF672, MIR130B, RALGDS, LINC01033, AHNAK, ANXA2R, MIR4779, FRAT2, ZNF785, PIGO,
ZNF526, AFF1, CCNL2, VPS11, DEDD2, NFKBIB, IL11RA, SIRT2, GADD45GIP1, HCG20, PRCD, RMI1, HNRNPK, MIR638, SCAMP4, FRAT1, UNC45A, WEE1, DNM2, RNF41, ST7, NABP2, ARL4A, ST7-OT4, ADAT3,
ST7-AS1, DM1-AS, GBA2, TBC1D17, RGP1, CAVIN2, RN7SKP186, TM7SF2, DMWD, MIR142, PTOV1-AS2, POU2F1, PPP1R14A, TRIB3, DDX5, SNORA73B, RNU6-362P, SNORA38, SAMD10, LIN54, YES1, CEP72, MVP, KIFC1, CNST,
SLC27A1, SWSAP1, TFB2M, LIN28B, PMVK, SAP25, PNKP, LASP1, BCKDHA, CLCN6, EXOSC5, DNAAF3, AKT1S1, ZFP36L2, MIR5047, MIR4640, CFAP141, SNORA73A, DUSP28, EPB41, TBC1D31, DERL1, BAZ2A, MIR185, PRPF6,
INO80B-WBP1, TANGO2, RAB13, JUP, TAF10, INO80B, MIR3064, LRRC61, ARVCF, HCG14, FOSL1, UCKL1, STK40, RPS16, RNU7-45P, MTHFR, AGFG2, HDAC3, HOOK2, POLD1, NFIX, ACTR3C, RELL2, MIR661, LAMTOR1,
ATG2A, LINC01126, GANAB, SUPT5H, MIR4732, CDKN2D, CBLN3, MIR144, KHNYN, SEMA4B, PPFIA3, FBXO24, MSMP, RNU6-384P, MIR451A, DGCR8, RNU2-62P, VILL, LSM4, PPP2R5B, C19orf73, SNHG3, RAD23A, PRRC2A, RHOG,
RCC1, SLC13A3, MDC1-AS1, ZNF778, UNC13D, HCG11, AP2A1, RAMP2-AS1, CCDC116, SNORD59A, DHX16, PRSS16, ILK, RRP8, ATP5F1B, TULP2, DRC10, TPCN1, SSBP4, MLLT11, MIR3618, MIR6070, ARMC7, ZGLP1, TSPOAP1,
B9D2, MIR1306, TIMM17B, MIEF1, PRPF8, HBB, RIN1, IRF3, LINC01094, MDC1, CDC37, BCL2L12, MIR6751, ZNF48, NFE2L1, BEST2, USHBP1, BABAM1, ZNF428, FBL, UBXN1, RNU6-841P, B4GALT3, SOS1, PLK3,
IL40, AFDN, PDE4A, ALDH16A1, PQBP1, SERPINB6, PPP6R1, ANKLE1, TNNI3, AFDN-DT, ATP6V0B, AURKAIP1, COA3, PIH1D1, FDX2, CNTD1, NDST1, NDST1-AS1, LRCH4, MIR6504, TUBB, JARID2-AS1, SPMAP1, PRMT1, COPZ2,
GTPBP1, OLMALINC, TMC6, MIR152, UCKL1-AS1, LSM10, RNF168, OCEL1, SCAF1, SERPINF2, IFT56, MED29, DPH2, ATG16L2, ARID3C, HIPK1, RN7SL657P, USP39, TCN2, PLA2G1B, PES1, LDLR, TSKS, H1-6, MTA2,
PAF1, TRAPPC3, IER5, MAP7D1, MIR7976, VTRNA1-1, TPP1, HIPK1-AS1, NSUN4, GFY, NUCB1, MBD6, RN7SL346P, MIR4651, JOSD1, ADI1, TMEM150A, PSRC1, CCDC85B, NEDD8, ELAPOR1, LINC00243, GMPR2, BRMS1, PABPN1,
NEDD8-MDP1, HSPBP1, SLC25A25-AS1, HDDC3, RASIP1, RNU4-1, ISG20L2, CHMP4A, PTH2, MDP1, ZBED10P, DDIT3, POLG2, UQCC6, HNRNPUL1, KRI1, ZNF394, TDG, CFAP276, RAMP2, C1orf56, C14orf93, FIBP, ACOX1, DENND4B,
TEN1-CDK3, TEN1, VPS52, RPS18, YDJC, METTL25B, RRAS, TMC8, DYNLT4, SECTM1, TGFB1, TNFAIP3, RAB8B, LTBR, HIBCH, CD164, JARID2, BTG2-DT, LINC02570, CP, BTG2, MRPL20, HEMGN, NXNL1, WBP1L,
INPP1, SLC17A7, G6PC3, CSRNP1, RNU6-884P, HINT3, ZNF524, TMEM91, TRIM52, TP53RK, B4GALT2, TAL1, MIR5004, FOXA3, TRIM52-AS1, TP53BP1, FRMD8, RNU4-2, TUBB4A, MYPOP, SNHG10, RNF24, CAPN10-DT, MIR6088, CAPN10,
KLF9, FKBPL, MIR6855, MAP1A, SCARNA13, BMF, GLRX5, MIR4738, BNIPL, SYVN1, SOX12, UNK, BRSK1, SNAP29, NECTIN2, ATG9B, STK11, MIR616, SESN2, TMEM205, CREB3L2, BTBD19, PI4KA, SH3BP5L, VTRNA1-2,
INTS1, ITGB1-DT, ABCB8, FIZ1, DOK1, CPEB4, RAB3D, TRIB1, ICAM5, B4GAT1, ZNF213-AS1, AKR1D1, RN7SL2, MIR3124, DYRK1A, H3-3B, MAN1A1, RN7SL636P, ZMAT2, FANCG, RNU1-108P, SYMPK, RN7SL353P, RNU7-151P, TRIM47,
NUMA1, TMEM145, ADAMTS14, ISOC2, MIR6886, EPOR, LRR1, ZKSCAN5, PPP3R1, RNU6-502P, MIR6515, RPS29, TBPL1, MED11, EEF2, NEU1, STXBP2, CEMP1, FARSA-AS1, STAT1, STARD9, TMEM94, NMU, SNORD37, LRTOMT,
MIR4750, ZNF764, ZNF865, MIR6124, USP42, PRX, RPS27, LMO2, CARHSP1, TNNT1, EXOC3L1, ANAPC15, NR0B2, MAFK, IZUMO1, H4C3, SBNO2, SLC25A45, TRAPPC10, CD248, RIPOR3, CDC42-IT1, CDC42SE1, NFIC, MIR3178,
TET1, CALR, MARCHF6, IQCN, E2F4, SERPINE1, ETV1, NAIF1, SLC25A25, CCER2, CYC1, GABPB2, BMF-AS1, MBTPS1, EFEMP2, MAN2A2, MED24, PPP1R35, CD68, SCD, NR4A2, FDFT1, SEPHS2, MATCAP1, LINC02569,
CAPN2, GZMM, CTSW, FAM222B, PRRG2, C11orf68, RNU4-27P, MIR1181, DRAP1, SHLD1, CCDC159, RNASEK, RNASEK-C17orf49, MIAT, ALOX12-AS1, UROD, GAPLINC, MNT, HECTD3, AMBRA1, ERAL1, RNF217-AS1, FDXR, MYL11, CASC3,
ICAM4, TINF2, RARRES2, EIF1, TRIP6, SNORA67, AMD1, MPDU1, SDR39U1, DYRK1B, HMGN1, MIR145, H3C2, LSM12, MIR6875, RNU6-1077P, RNF217, TSPOAP1-AS1, FARSA, PCP2, ACTN4, LMOD1, RNF208, AP1M2, TSSK4,
PRAME, CDKN2C, FAF1, SLC2A4, TSTD1, LINC01354, LIN7B, RNF19B, PCIF1, IER3, SNORD10, EPC2, BACC1, DAPK3, ZFTRAF1, SCNN1A, DHRS13, PSMD9, TMC4, PGPEP1, PHF21A, ZNF311, RN7SL121P, H2AC4, MTX1,
SLC39A5, MYH9, FLOT2, MIR326, THBS3, H4C2, BFAR, ACP2, ARRB1, ZNF280A, ZFP36L1, MIR6825, PARN, KIFC2, HDAC5, KIF13B, RNA5SP239, GBA1, OBSL1, TBC1D10B, SNORA59A, PCF11, FBXW9, RAN, IER3-AS1,
CYSRT1, FLOT1, PPIL2, VWA7, LIM2, OR2V2, MCM2, TPRA1, NDUFAF8, SAE1, RNU4ATAC, TEPSIN, ATOSB, NDUFS2, HARS1, CXXC5-AS1, GPATCH3, RAVER1, FOLR3, GPAA1, ZC3H4, PFDN2, NUDC, NIT1, IL17RE,
E2F3, SNORA48, HOXB4, MIR10A, ZNF580, MAPKAPK2, NR1H3, ZNF581, ZNF784, CSTF1, HARS2, AURKA, NDOR1, TMEM203, RN7SL513P, ROM1, C1orf116, MIR6847, H4C6, CXXC5, KCND1, ZBTB35, ATF6B, CCDC106, SRRT,
RNA5SP75, MICAL2, RN7SL332P, PLTP, ST6GALNAC2, PRADC1, CLDN15, ADAMTS4, CCT7, MIR5088, EML3, HM13-AS1, BSG, ADK, SCAMP3, SNX33, EXOSC4, AP3M1, TPRN, EFCAB12, HMOX1, GET3, PFKFB2, MIR29B2, MIR1207,
BEST4, LINC01012, LRP1, SNORA7B, UBAP2L, HOXB-AS2, PTDSS1, MTERF3, TNPO2, SDCCAG8, RNASE4, RPS24, HES7, HDAC11, STX4, GSTP1, ANG, IMP3, REEP6, PCSK4, ZNF213, POM121L2, TICAM1, ARRB2, CEP170,
GPC2, CCDC91, GPSM1, SNAP23, PRSS8, ENTREP3, PET100, PRR3, HDAC11-AS1, LTAP1, RNF224, THAP5, SNORA56, PNPLA8, ZNF106, MIR202, POLR3GL, ANXA9, DNAJB9, STAG3, PSAP, MIR202HG, SP1, ANXA1, XAB2,
C5AR2, CDC14A, QARS, ANKRD34A, MIR29C, MIR7-1, MAF1, ECH1, GNL1, H2BC10, DHPS, PRKCZ-AS1, MYBPC3, DKC1, PTGES2, RN7SL862P, EIF4A1, PTBP1, ZNF398, MIR143, PTGES2-DT, BTN2A2, NUMBL, ZNF425, CADM4,
SOX15, MAPKAPK3, SKIC2, NELFE, ATP1A1-AS1, SLC30A1, H2BC3, ATP6V1G2, ANXA4, CFL1, AP4B1, PIP5KL1, DCLRE1B, RPL36AL, RERE, ST6GAL1, RN7SL521P, UBE2I, CISH, TRIR, INHA, RN7SL39P, MIR195, SLC11A2, MGAT2,
SLC12A9-AS1, LINC01635, MIR6816, SYNGR2, PPRC1, H3C3, VCPIP1, CCDC163, RSBN1L, NHSL3, MMACHC, SNORD41, TRMO, RN7SL284P, WDR83OS, FPR3, SGK3, C8orf44, NCOA4, MIR1236, APTR, RAB3A, ISYNA1, NFKBIL1, PTK2B,
ST6GALNAC6, AKIRIN1, ARRDC2, LINC01623, MIR497, MGAT3-AS1, ST6GALNAC4, BLVRB, PDCD4, VCP, PGRMC2, CENPA, SLC35F6, UBR5, SLC34A3, GATAD2A, CSPP1, ATP6V1G2-DDX39B, SNORA36A, NOSIP, MIR664B, AIF1, TRIM35, MIR6890, DCTN3,
CCDC24, RANBP1, SPAST, HOXB-AS3, ANKRD40, GUCA1B, C5AR1, RNU5E-4P, MIR6800, C19orf25, ZCWPW1, CD55, MRPL55, ARHGAP45, RN7SL128P, TONSL, SRP72, TM9SF1, RN7SL431P, PDCD4-AS1, P4HA2, RNU6-761P, SPTBN4, MAMSTR, RNU5E-1,
ASIC3, B3GAT3, RNU6-615P, PTPRH, MEPCE, DPF1, DCAF11, EPHA2, ZBTB26, RN7SL416P, MIR6803, SHOX2, HCG27, LOXL3, NRL, VTRNA1-3, ZNF385A, SLC22A4, ZNF628, KANK3, CDC25C, MIR6799, PRR12, C1orf35, MIR101-2,
RNU6-131P, TASOR2, CTF1, B4GALT1-AS1, PRDX1, RIOK3, FMC1-LUC7L2, H3C8, TOB1, HSPG2, CHCHD1, IBA57, FTH1, RNU6-817P, IBA57-DT, B4GALT1, SLC38A5, LILRB3, ARAF, MIR324, IFT122, XRN2, DPP9, MBD4, PBRM1,
TOB1-AS1, STK32C, DPM2, ELMO3, TRMT2A, TRAPPC6B, LINC02288, FTSJ1, ZG16, DRC9, LUC7L2, LMLN, STAP2, SLC6A9, USF1, MPC2, BCL7C, POLR3A, LRRC27, MAST1, SLC1A5, TMSB4X, DOHH, RSRC1, SNORD19,
JAGN1, ANO10, ZSWIM8, MIR497HG
